Organism: Homo sapiens
Source: Enrichr library huMAP
Set type: proteins that physically interact with the named protein or belong to its complex
Resource: http://proteincomplexes.org/

Genes (9):
- AHCY (adenosylhomocysteinase)
- ATP6V1C1 (ATPase H+ transporting V1 subunit C1)
- ENO1 (enolase 1)
- ENO3 (enolase 3)
- FKBP1A (FKBP prolyl isomerase 1A)
- FKBP1B (FKBP prolyl isomerase 1B)
- FKBP2 (FKBP prolyl isomerase 2)
- SOD1 (superoxide dismutase 1)
- TRABD (TraB domain containing)

Gene list: NME2
